Disease: epithelial-myoepithelial carcinoma
Species: Homo sapiens
Database: Rat Genome Database disease ontology annotations
Identifier: DOID:5309
Parent terms: is a salivary gland cancer
Evidence codes: IAGP association of genotype and phenotype

Genes annotated directly (1):
- PIK3R1 (phosphoinositide-3-kinase regulatory subunit 1): IAGP from ClinVar PMID:20713702
